Metallothionein superfamily, eukaryotic
Homo sapiens, Harmonizome dataset InterPro Predicted Protein Domain Annotations

Link: https://www.ebi.ac.uk/interpro/entry/IPR003019
Set type: protein domain
Association: protein-protein domain associations by sequence similarity to domain signatures
Measurement: association by computational motif search

Genes (12):
MT1X MT1M MT3 MT1G MT1F MT1B MT1HL1 MT2A MT1E MT4 MT1A MT1H
